HOXA13 (homeobox A13)
Homo sapiens, ChEA3 tissue library, muscle

Content: genes co-expressed with the factor in samples of this tissue

Co-expressed genes (300):
RSPO2, EVX1, ENTPD3, HOXD12, HOXD11, HOXD9, PITX2, ADAMTS20, SST, LRFN5, RSPO4, FLT1, CTAGE3P, SLC39A2, LY6G6D, ST6GALNAC3, LCN9, PCDH17, GGT1, EVX2, ATP7B, HOXD10, IQGAP2, TTLL6, IL2RB,
ELOVL2, DRD2, PRAC2, FGFR2, EGFLAM, RP11-84C10.1, RP11-393M18.5, TMEM63C, TSHZ1, GPR20, HTR1E, SEZ6L, SLC37A1, RP11-3L10.3, AFAP1L2, ARSI, AKAP4, MBNL3, DLGAP3, H2AJ, KCNQ2, HOXA11, SLC22A3, MERTK, AC009014.3,
PDZD4, CNTFR, MDK, TEK, RBP3, DAMA-236L13.19, PALM3, SYT10, EFNA2, PFN1P9, DADB-110M10.7, XXBAC-BPG32J3.19, LRRC3, C2CD4C, NDUFB4P11, GFRA3, TBX4, ATP12A, CXCL14, OGFRL1, GNG13, ABCA4, LRRN2, HOXB13, TMEM278,
LRP4, FIGNL2, ARHGEF3, NRP2, PMP22, PRAC1, L1CAM, SULT4A1, SULT1C4, PDE9A, PCDH19, GALNT8, JAKMIP1, CPNE8, TMEM88, ENTREP2, EGFL6, LINGO1, APCDD1, NUDT10, CELSR3, NPY1R, SLC22A2, DIO3, RP11-3L10.2,
KDR, KRT127P, LUM, ART5, UNC5C, GUCA1A, P2RY1, CRB2, SEZ6L2, HOXB8, STRA6, AC243734.1, SARM1, HS3ST3B1, BATF3, CDX2, PPP3CA, CCDC184, AC012512.1, DRD4, RASGEF1A, LIMD2, CD83, KLF2P1, LIN28B,
MICU3, LIPI, LIN28A, KIF26A, FGFBP3, RHOU, FABP5, CLPSL2, SPATA31E1, PITX1, RP11-1053O12.1, RP11-478H13.4, ASB17, LBR, MTND5P1, TGFBR3, CHST2, KCNK1, FREM1, SMCO3, SLC8A2, SALL4, HMX1, NPBWR2, RP11-736N17.11,
NPY, URAD, MAPK8IP2, CYP2A13, NHLH2, SSX4, SSX4B, IGDCC3, B4GALNT4, HOXC4, EBPL, OR52K3P, ISM1, SMOC1, GULP1, CHSY3, UNC5A, MMP28, TIAM1, ARID3A, PARD6G, REN, SNX18P4, RP1-85D24.1, TLE3,
ECEL1P1, BAMBI, CTD-2105E13.6, RNASEH1P1, EPHA6, PALD1, TPBGL, BAHCC1, MCHR1, PABPC1L2B, HMGA2, KIF5C, GPR63, NAT2, TLX1, ERLEC1P1, DLK2, CSRNP1, ANKRD20A18P, RERG, NFKB2, ZDHHC22, PRPH, COL3A1, AC243790.1,
MTCYBP21, TCOF1, HOXD13, MTHFD2P2, RPP25, ELFN1, GLCCI1, HOXB9, CLDND1, RP11-500M10.1, RP11-552E4.3, HNRNPA1, STXBP6, ATF3, ARHGEF16, FKBP10, PLAC1, SSXP10, MCRIP2P1, RP11-350D17.3, NFKBIZ, ABTB3, MDFI, LA16C-349E11.1, LSM7,
RAC3, HOXA10, PCTP, DSG2, RP11-746P2.3, CALCB, TBXT, C1orf226, PAX2, ETV3, GNAI1, CARD11, KCNK5, TMEM190, SPATA46, PELI1, DNMT3B, CLEC1B, U2AF1, ANO9, SLC7A3, MVD, TRABD, PROK1, VTN,
RARRES2P2, CCDC33, CYB5A, MAFB, ABO, FOXF1, APBA2, LINGO2, FSCN1, TAFA5, TMEM97, RP5-837I24.1, PLPPR5, TUBB2B, IGLON5, RP11-551L14.7, TDO2, BCL2L12, RP11-305F5.2, CYCSP19, OCA2, SPTBN2, CHRFAM7A, SPINDOC, FRZB,
CPXM1, RP11-478L17.1, TSPAN18, HOXC6, IGFBP3, BEGAIN, AC009133.22, STON1, NUP153, ZIC3, FAM163B, CLN6, NID2, GNG4, ABT1, CYSLTR2, LY6H, PKN3, B4GALT6, TNFRSF4, NXN, NDUFA5P8, LLNLF-173C4.2, KHDRBS3, NT5DC3
